Set: 3-O-Sulfogalactosylceramide (d18:1/22:0)
Species: Homo sapiens
Database: Harmonizome dataset HMDB Metabolites of Enzymes
Link: http://www.hmdb.ca/metabolites/HMDB12316
Set type: metabolite
Association: protein-metabolite associations by manual literature curation
Measurement: association by literature curation

Genes (60):
- A4GALT (alpha 1,4-galactosyltransferase (P1PK blood group))
- ABCA7 (ATP binding cassette subfamily A member 7)
- ACER1 (alkaline ceramidase 1)
- ACER2 (alkaline ceramidase 2)
- ASAH1 (N-acylsphingosine amidohydrolase 1)
- ASAH2 (N-acylsphingosine amidohydrolase 2)
- ASAH2B (N-acylsphingosine amidohydrolase 2B)
- B3GALT5 (beta-1,3-galactosyltransferase 5)
- B3GNT5 (UDP-GlcNAc:betaGal beta-1,3-N-acetylglucosaminyltransferase 5)
- B4GALT6 (beta-1,4-galactosyltransferase 6)
- CD1A (CD1a molecule)
- CD1B (CD1b molecule)
- CD1C (CD1c molecule)
- CD1D (CD1d molecule)
- CD1E (CD1e molecule)
- CERS1 (ceramide synthase 1)
- CERS5 (ceramide synthase 5)
- CERT1 (ceramide transporter 1)
- CPTP (ceramide-1-phosphate transfer protein)
- ENPP7 (ectonucleotide pyrophosphatase/phosphodiesterase 7)
- GAL3ST1 (galactose-3-O-sulfotransferase 1)
- GALC (galactosylceramidase)
- GBA1 (glucosylceramidase beta 1)
- GBA2 (glucosylceramidase beta 2)
- GBGT1 (globoside alpha-1,3-N-acetylgalactosaminyltransferase 1 (FORS blood group))
- GLTP (glycolipid transfer protein)
- GLTPD2 (glycolipid transfer protein domain containing 2)
- GM2A (ganglioside GM2 activator)
- GPAA1 (glycosylphosphatidylinositol anchor attachment 1)
- KLRB1 (killer cell lectin like receptor B1)
- LBP (lipopolysaccharide binding protein)
- NPC2 (NPC intracellular cholesterol transporter 2)
- PIGA (phosphatidylinositol glycan anchor biosynthesis class A)
- PIGB (phosphatidylinositol glycan anchor biosynthesis class B)
- PIGC (phosphatidylinositol glycan anchor biosynthesis class C)
- PIGF (phosphatidylinositol glycan anchor biosynthesis class F)
- PIGG (phosphatidylinositol glycan anchor biosynthesis class G (EMM blood group))
- PIGH (phosphatidylinositol glycan anchor biosynthesis class H)
- PIGK (phosphatidylinositol glycan anchor biosynthesis class K)
- PIGL (phosphatidylinositol glycan anchor biosynthesis class L)
- PIGM (phosphatidylinositol glycan anchor biosynthesis class M)
- PIGN (phosphatidylinositol glycan anchor biosynthesis class N)
- PIGO (phosphatidylinositol glycan anchor biosynthesis class O)
- PIGP (phosphatidylinositol glycan anchor biosynthesis class P)
- PIGQ (phosphatidylinositol glycan anchor biosynthesis class Q)
- PIGS (phosphatidylinositol glycan anchor biosynthesis class S)
- PIGT (phosphatidylinositol glycan anchor biosynthesis class T)
- PIGU (phosphatidylinositol glycan anchor biosynthesis class U)
- PIGV (phosphatidylinositol glycan anchor biosynthesis class V)
- PIGW (phosphatidylinositol glycan anchor biosynthesis class W)
- PIGX (phosphatidylinositol glycan anchor biosynthesis class X)
- PIGY (phosphatidylinositol glycan anchor biosynthesis class Y)
- PIGZ (phosphatidylinositol glycan anchor biosynthesis class Z (Gwada blood group))
- PLEKHA8 (pleckstrin homology domain containing A8)
- PLEKHA8P1 (pleckstrin homology domain containing A8 pseudogene 1)
- SMPD1 (sphingomyelin phosphodiesterase 1)
- SMPD2 (sphingomyelin phosphodiesterase 2)
- SMPD3 (sphingomyelin phosphodiesterase 3)
- SMPD4 (sphingomyelin phosphodiesterase 4)
- UGCG (UDP-glucose ceramide glucosyltransferase)
